GO0051019 mitogen activated protein kinase binding
Homo sapiens, miEAA, miRWalk GO mature

microRNAs (68):
hsa-miR-18a-3p, hsa-miR-150-5p, hsa-miR-31-5p, hsa-miR-423-3p, hsa-miR-25-3p, hsa-miR-331-3p, hsa-miR-222-3p, hsa-miR-324-3p, hsa-miR-203a-3p, hsa-miR-99a-5p, hsa-miR-128-3p, hsa-miR-216a-5p, hsa-miR-122-5p, hsa-miR-23b-3p, hsa-miR-217-5p, hsa-miR-342-3p, hsa-miR-200c-3p, hsa-miR-138-5p, hsa-miR-21-5p, hsa-miR-215-5p, hsa-miR-92a-3p, hsa-let-7a-5p, hsa-miR-199a-5p, hsa-miR-30a-3p, hsa-miR-181a-5p,
hsa-miR-194-5p, hsa-let-7b-5p, hsa-miR-200b-3p, hsa-miR-132-3p, hsa-miR-29b-3p, hsa-miR-192-5p, hsa-miR-9-5p, hsa-miR-130b-5p, hsa-miR-374a-5p, hsa-miR-17-5p, hsa-miR-328-3p, hsa-miR-10a-3p, hsa-miR-29a-3p, hsa-miR-484, hsa-miR-615-3p, hsa-miR-140-5p, hsa-miR-449b-5p, hsa-miR-1229-3p, hsa-miR-125b-5p, hsa-miR-224-5p, hsa-miR-125a-5p, hsa-miR-16-5p, hsa-let-7c-5p, hsa-miR-34a-5p, hsa-let-7e-5p,
hsa-miR-30c-5p, hsa-miR-30a-5p, hsa-miR-124-3p, hsa-miR-181c-5p, hsa-miR-449a, hsa-miR-335-5p, hsa-miR-155-5p, hsa-miR-149-5p, hsa-miR-182-5p, hsa-miR-181d-5p, hsa-miR-375-3p, hsa-miR-181b-5p, hsa-miR-26b-5p, hsa-miR-193b-3p, hsa-miR-769-5p, hsa-let-7g-5p, hsa-miR-429, hsa-miR-221-3p
